Organism: Homo sapiens
Source: miEAA, GO Annotations indirect mature

microRNAs (302):
hsa-let-7a-5p, hsa-let-7b-5p, hsa-let-7c-5p, hsa-let-7d-5p, hsa-let-7e-5p, hsa-let-7f-5p, hsa-let-7g-5p, hsa-let-7i-5p, hsa-miR-103a-3p, hsa-miR-106a-5p, hsa-miR-106b-5p, hsa-miR-10a-3p, hsa-miR-1193, hsa-miR-1207-3p, hsa-miR-1226-5p, hsa-miR-1227-3p, hsa-miR-122b-5p, hsa-miR-1233-3p, hsa-miR-1237-5p, hsa-miR-1248, hsa-miR-125b-5p, hsa-miR-1262, hsa-miR-1264, hsa-miR-1266-5p, hsa-miR-1273h-5p,
hsa-miR-1276, hsa-miR-1290, hsa-miR-1293, hsa-miR-1294, hsa-miR-1302, hsa-miR-1303, hsa-miR-130a-3p, hsa-miR-139-3p, hsa-miR-142-3p, hsa-miR-142-5p, hsa-miR-146a-3p, hsa-miR-146a-5p, hsa-miR-146b-3p, hsa-miR-146b-5p, hsa-miR-149-3p, hsa-miR-150-5p, hsa-miR-154-5p, hsa-miR-15a-5p, hsa-miR-15b-5p, hsa-miR-16-5p, hsa-miR-17-5p, hsa-miR-181a-5p, hsa-miR-181b-5p, hsa-miR-181c-5p, hsa-miR-181d-5p,
hsa-miR-1827, hsa-miR-186-5p, hsa-miR-1910-3p, hsa-miR-1914-3p, hsa-miR-1914-5p, hsa-miR-192-5p, hsa-miR-195-5p, hsa-miR-196a-5p, hsa-miR-198, hsa-miR-19a-3p, hsa-miR-19b-3p, hsa-miR-202-3p, hsa-miR-20a-5p, hsa-miR-20b-5p, hsa-miR-210-3p, hsa-miR-2116-3p, hsa-miR-214-5p, hsa-miR-215-5p, hsa-miR-24-3p, hsa-miR-2467-3p, hsa-miR-2681-5p, hsa-miR-26b-5p, hsa-miR-28-5p, hsa-miR-29a-3p, hsa-miR-301a-5p,
hsa-miR-301b-5p, hsa-miR-302a-3p, hsa-miR-302b-3p, hsa-miR-302c-3p, hsa-miR-302c-5p, hsa-miR-302d-3p, hsa-miR-302e, hsa-miR-3064-5p, hsa-miR-30b-3p, hsa-miR-30d-5p, hsa-miR-3127-5p, hsa-miR-3139, hsa-miR-3143, hsa-miR-3175, hsa-miR-3180, hsa-miR-3180-3p, hsa-miR-3184-5p, hsa-miR-3192-5p, hsa-miR-3196, hsa-miR-320a-3p, hsa-miR-320b, hsa-miR-320c, hsa-miR-320d, hsa-miR-320e, hsa-miR-323a-5p,
hsa-miR-335-5p, hsa-miR-33b-5p, hsa-miR-34a-5p, hsa-miR-34b-3p, hsa-miR-3609, hsa-miR-3612, hsa-miR-3614-5p, hsa-miR-3616-3p, hsa-miR-3620-3p, hsa-miR-3621, hsa-miR-363-5p, hsa-miR-3661, hsa-miR-3688-3p, hsa-miR-3689a-3p, hsa-miR-3689b-3p, hsa-miR-3689c, hsa-miR-3691-3p, hsa-miR-3692-3p, hsa-miR-370-5p, hsa-miR-372-3p, hsa-miR-373-3p, hsa-miR-375-3p, hsa-miR-376a-3p, hsa-miR-376b-3p, hsa-miR-377-5p,
hsa-miR-383-3p, hsa-miR-3908, hsa-miR-3918, hsa-miR-3921, hsa-miR-3922-5p, hsa-miR-3940-3p, hsa-miR-3974, hsa-miR-421, hsa-miR-423-5p, hsa-miR-424-5p, hsa-miR-4252, hsa-miR-4257, hsa-miR-4272, hsa-miR-4274, hsa-miR-4276, hsa-miR-4284, hsa-miR-4286, hsa-miR-4293, hsa-miR-4298, hsa-miR-4323, hsa-miR-4429, hsa-miR-4433a-5p, hsa-miR-4433b-5p, hsa-miR-4458, hsa-miR-4483,
hsa-miR-4488, hsa-miR-4500, hsa-miR-4504, hsa-miR-4518, hsa-miR-451b, hsa-miR-455-3p, hsa-miR-4640-3p, hsa-miR-4640-5p, hsa-miR-4648, hsa-miR-4649-5p, hsa-miR-4651, hsa-miR-4653-3p, hsa-miR-4653-5p, hsa-miR-4685-5p, hsa-miR-4687-3p, hsa-miR-4687-5p, hsa-miR-4697-5p, hsa-miR-4698, hsa-miR-4701-3p, hsa-miR-4708-3p, hsa-miR-4709-5p, hsa-miR-4710, hsa-miR-4713-5p, hsa-miR-4717-3p, hsa-miR-4721,
hsa-miR-4726-5p, hsa-miR-4728-5p, hsa-miR-4733-3p, hsa-miR-4734, hsa-miR-4743-5p, hsa-miR-4753-5p, hsa-miR-4758-3p, hsa-miR-4760-3p, hsa-miR-4766-5p, hsa-miR-4793-3p, hsa-miR-4796-3p, hsa-miR-4802-3p, hsa-miR-488-5p, hsa-miR-490-3p, hsa-miR-497-5p, hsa-miR-505-3p, hsa-miR-508-5p, hsa-miR-5190, hsa-miR-5194, hsa-miR-519d-3p, hsa-miR-520a-3p, hsa-miR-520b-3p, hsa-miR-520c-3p, hsa-miR-520d-3p, hsa-miR-520e-3p,
hsa-miR-520f-3p, hsa-miR-526b-3p, hsa-miR-532-3p, hsa-miR-541-5p, hsa-miR-548ah-5p, hsa-miR-550b-2-5p, hsa-miR-5588-3p, hsa-miR-5589-5p, hsa-miR-5590-3p, hsa-miR-564, hsa-miR-586, hsa-miR-593-3p, hsa-miR-595, hsa-miR-608, hsa-miR-6081, hsa-miR-6086, hsa-miR-631, hsa-miR-636, hsa-miR-6499-3p, hsa-miR-650, hsa-miR-6500-3p, hsa-miR-6501-3p, hsa-miR-6504-5p, hsa-miR-651-5p, hsa-miR-6511a-5p,
hsa-miR-6512-3p, hsa-miR-6514-3p, hsa-miR-6514-5p, hsa-miR-6516-5p, hsa-miR-6720-5p, hsa-miR-6729-5p, hsa-miR-6734-5p, hsa-miR-6736-5p, hsa-miR-6738-5p, hsa-miR-6741-5p, hsa-miR-6745, hsa-miR-6749-3p, hsa-miR-6753-3p, hsa-miR-6753-5p, hsa-miR-6756-5p, hsa-miR-6766-5p, hsa-miR-6769a-5p, hsa-miR-6769b-5p, hsa-miR-6776-5p, hsa-miR-6779-3p, hsa-miR-6779-5p, hsa-miR-6780a-5p, hsa-miR-6782-5p, hsa-miR-6783-5p, hsa-miR-6785-5p,
hsa-miR-6792-5p, hsa-miR-6798-5p, hsa-miR-6799-5p, hsa-miR-6801-5p, hsa-miR-6802-3p, hsa-miR-6805-5p, hsa-miR-6807-5p, hsa-miR-6808-3p, hsa-miR-6811-3p, hsa-miR-6814-5p, hsa-miR-6816-5p, hsa-miR-6818-3p, hsa-miR-6823-5p, hsa-miR-6826-5p, hsa-miR-6834-5p, hsa-miR-6835-5p, hsa-miR-6837-5p, hsa-miR-6838-5p, hsa-miR-6840-3p, hsa-miR-6842-5p, hsa-miR-6843-3p, hsa-miR-6847-3p, hsa-miR-6848-3p, hsa-miR-6849-3p, hsa-miR-6865-3p,
hsa-miR-6879-3p, hsa-miR-6883-5p, hsa-miR-6895-3p, hsa-miR-6895-5p, hsa-miR-7-5p, hsa-miR-708-5p, hsa-miR-7106-5p, hsa-miR-7107-3p, hsa-miR-7150, hsa-miR-7151-3p, hsa-miR-7153-5p, hsa-miR-7159-5p, hsa-miR-7160-3p, hsa-miR-744-5p, hsa-miR-766-3p, hsa-miR-767-3p, hsa-miR-7703, hsa-miR-7851-3p, hsa-miR-7973, hsa-miR-7974, hsa-miR-7977, hsa-miR-8063, hsa-miR-885-3p, hsa-miR-892b, hsa-miR-93-5p,
hsa-miR-96-5p, hsa-miR-98-5p

microRNA set: late nucleophagy (GO:0044805)
